# ETONITAZENE

Organism: Homo sapiens
Source: DGIdb

Targets (4):
- AR (androgen receptor): DTC
- OPRD1 (opioid receptor delta 1): agonist; GuideToPharmacology
- OPRK1 (opioid receptor kappa 1): agonist; GuideToPharmacology
- OPRM1 (opioid receptor mu 1): agonist; GuideToPharmacology
